Periventricular Nodular Heterotopia
Homo sapiens, Harmonizome dataset DisGeNET Gene-Disease Associations

A congenital nervous system abnormality characterized by non proper migration of neurons during the early development of the fetal brain. (Human Disease Ontology, DOID_0050454)

Link: https://www.disgenet.org/browser/0/1/0/C1868720
Set type: disease
Association: gene-disease associations curated from genetic association studies
Measurement: genetic association by data aggregation from genome-wide association and other genetic association studies

Genes (45):
ARF1, ZSWIM6, RTTN, YWHAE, HESX1, RMDN1, GNAI2, NES, AKT1, DLL1, ARX, MAP3K4, KAT6B, FAT4, PLEKHG6, MEN1, RMDN2, LLGL1, C2CD3, DCDC2, ERMARD, SMUG1, FLNA, DHCR7, PHF10,
INTS8, CSF1R, MAN1B1, TMTC3, NEDD4L, RMDN3, FMR1, FAM20C, ERN1, SLC25A24, MAP1B, RELN, SYBU, KIAA0319L, PAFAH1B1, ARFGEF2, DCHS1, ANKRD11, DCX, MOB2
